Disease: Desquamative interstitial pneumonia
Species: Homo sapiens
Database: DisGeNET, all sources
UMLS: C0238378
Class: Disease or Syndrome

Score 0.1 to 0.3 (3):
- SFTPC (surfactant protein C)
- ABCA3 (ATP binding cassette subfamily A member 3)
- SFTPB (surfactant protein B)

Score below 0.1, mostly text-mined (6):
COMT, CSF2, IL13, SLC6A3, SPP1, CXCR4
